# STAT6 (signal transducer and activator of transcription 6)

Organism: Homo sapiens
Source: ChEA3 tissue library, colon
Content: genes co-expressed with the factor in samples of this tissue

Co-expressed genes (300):
UBA7, CHKB, ARHGAP27, TNFRSF14, PTK2B, CTDSP1, TRAPPC14, PTPN18, IRF9, ARSA, WWP2, MAST3, GMIP, MICAL1, STXBP2, IL4R, TNFRSF1A, DGKA, RIPK3, HSH2D, SH2B1, NLRC5, TOM1, CORO7, NBEAL2,
MINDY1, TFEB, DENND1C, ARRDC1, WDR45, ARAF, MYO15B, DENND2D, TEPSIN, MBD6, DNAJC4, EGLN2, FHIP1B, HPS1, EFHD2, USF1, INO80E, CDK5RAP3, PHYKPL, UNC13D, ATP2A3, MED15, ARHGAP1, SLC9A8, CISH,
NCF4, ARAP1, PTPN6, MOB3C, STARD5, ARHGEF18, DTX2, PARP12, PSD4, LENG8, TRIM14, FERMT3, GSDMD, RAB24, PPP1R11, GGA3, TNIP1, LGALS9, OSBPL7, EPS8L3, GSDMB, LRCH4, ZFYVE27, STAT5A, TSC22D4,
TECPR1, CSNK1D, MYD88, TMEM198B, NAPA, LITAF, TNFSF13, VPS39, PARVG, TCIRG1, P2RX1, YPEL3, SYVN1, TMC4, STAT2, CD2, FCGRT, TAFAZZIN, ALAD, GORASP1, CCDC88B, CNPPD1, CYTH1, MAN2B1, SBNO2,
PBXIP1, RNASET2, RAB4B, TMC8, PRSS8, PRR13, CD14, LSP1, SPOCK2, RNF44, IL16, ZBTB7B, SIDT2, PNPLA2, GTPBP1, TMEM164, ROGDI, GBP2, LPXN, ATOSB, ARHGEF2, BTN3A1, RASSF5, DEDD2, SUSD6,
NHERF4, ALOX5, ISG20, SGSM3, LDLRAP1, CD1D, TYK2, ECHDC2, RABEP2, MPPE1, SPSB3, WIPF1, RAB27A, SCAMP2, RER1, SLC8B1, PYCARD, EVL, SLA, ARHGAP25, PARP10, CD40LG, DHX58, IRF8, CD4,
DAZAP2, TTC38, AP1G2, APOBR, ITGB7, SIDT1, PSMB8, TAGLN2, GRAP2, TPCN1, NR1H2, VILL, ARHGAP9, ATG16L2, AKNA, SHFL, RECQL5, SECTM1, VAMP2, BCL3, AHSA2P, ANXA11, GDPD3, PLCB2, TIPE2,
BAIAP2L2, GAPT, TMC6, DUSP22, SNX20, NAGK, PLA2G6, CAPZB, ADGRE5, SMAP2, RASSF4, CD180, TAP1, CYB561D1, EEIG1, PIK3IP1, GLIPR2, PLPP5, SLC37A1, NPL, CXorf65, STK11IP, DOK3, YJU2B, WAS,
FAM193B, PLAAT4, ARHGDIB, APBB3, ZSCAN18, IRF1, RPS6KA1, BIN2, FRAT2, PRKCD, TSPAN1, HCLS1, STK38, NADK, CD6, PTPN7, B2M, UNC93B1, MGAT1, RNPEPL1, LRP10, DBNL, PHF11, MSRB1, ATF6B,
ARHGEF1, FUT6, AIFM3, PRKAB1, RBL2, CD3D, LIMD2, GMFG, ZNF672, DQX1, INTS6L, DOK2, HLA-DMB, CD53, INPP5D, ARHGAP30, LPAR2, HLA-A, MMP28, SEPTIN1, ALOX5AP, SLC67A1, FAM3D, ACAP1, ITGB2,
MAN2C1, CYBA, JAK3, LAPTM5, ITGAL, KLC4, TMEM175, VPS28, CELF2, IRF2, GRN, LST1, UBXN11, TRIM38, SH3BP2, SPI1, HCG4P11, MKRN1, SASH3, IL2RB, FYB1, PRKD2, TBC1D10A, ANO9, C1RL,
TRADD, CYTIP, ZFAND2B, MTMR14, CPNE5, PSTPIP1, VSIR, TP53I13, ABTB1, RHOG, TNFRSF25, C6orf136, EVI2B, TMEM127, COG4, ACSS1, CD300A, PCED1B, ITM2B, LINGO3, VAMP1, BLOC1S1, PSMB9, SCML4, CRTC2
